Transcription factor: ZNF157 (zinc finger protein 157)
Species: Homo sapiens
Database: ChEA3 tissue library, innate immunity
Content: genes co-expressed with the factor in samples of this tissue

Co-expressed genes (300):
CCL16 CCDC158 FADS6 POLN IQANK1 PNLIPRP1 AC005086.1 PCDHGA6 CHRNB4 SLC6A4 AL354828.1 MS4A10 GUSBP2 PRSS27 FAM153B RP11-566K19.12 AC105339.1 SIM2 DAND5 NXNL2 KBTBD12 ZNF665 LRRC74B LRRC2 PDE11A
RP11-310N16.1 MYCBPAP MRPS17P1 RP11-791G16.2 ANKS4B A2ML1 EPPIN MED15P9 AP006285.1 AP006285.2 RP11-111M22.2 POU5F1 SACK1F SLC15A1 RBFOX3 FMO3 XXBAC-BCX105G6.12 STPG1 RD3 PPP1R13L SLC5A12 ZNF382 HNRNPA1P3 EFCAB12 ZNF208
TMC7 LRRD1 DNAJC22 BNIP3P37 TMEM105 CCDC148 GTF2IRD2P1 AC012454.4 SRL LRAT AGXT HTR1D TRIM73 PLA2G2C SULT2B1 HRG XKR5 NOS1 DELEC1 OLAH GPAA1P2 MGP EFCAB6 SULT2A1 SLC47A2
PRR19 ASZ1 ZNF716 ELAPOR1 RPL21P135 IGHVII-23-1 KRT42P AGMAT ZNF774 ZNF66 RHD KIF6 RP11-749H20.3 CDH18 EFCAB5 TCEANC ZSCAN22 SLC6A16 ZNF396 C2orf81 STMND1 CFAP74 RP11-483G21.3 APOBEC3D CFAP97D1
PCDHA9 TSPAN10 RPS20P22 KLC3 ABHD1 RP3-449O17.1 AL356289.1 GLB1L3 ASPA ANKRD30B SLC25A42 AACSP1 TECRL ADAMTSL2 CTD-2206N4.4 ZNF483 ZNF829 CIMIP5 ZNF493 DNAH9 RP11-362F19.2 PTCHD1 GRAMD1C ZNF595 C5orf63
SAXO5 RPH3AL PLPP2 H1-12P USHBP1 ZNF429 HERC2P8 CCDC13 MGAT4EP SLC25A16 TRIML2 AC073333.1 GCNT3 HERC2P5 UNC13C CYP2B6 FAM221A RP1-217P22.2 TTC16 PCSK7 PLIN5 AC019109.1 TMEM40 CTSLP2 ZNF114
FAM153CP IYD FABP2 AP002962.1 ELOCP33 PDE6A TCF23 BICDL2 RP11-102M11.1 SERPINA10 KRABD5 AGBL4 DOC2GP ZCWPW2 KIR3DX1 VSTM4 LAMB4 ZNF486 C6orf132 TBXA2R PRSS55 IGDCC3 CDH7 ZNF570 PCDHB13
STPG2 PRAMENP ACTG1P9 ZNF383 RP11-401N16.2 CTD-2026D20.3 CA5A RAD51D SPATA33 RP11-15G8.1 CH17-125A10.1 SPDYE11 TYR FLJ42102 HYKK RP11-586D19.1 FGFR2 ZNF321P CD300LD ZNF891 TNR EEF1B2P1 PRUNE1 RP11-755J8.1 SLC52A1
AC009967.3 HMGN1P10 PRKN FBXO48 KRT18P41 TERB1 RP11-12J10.3 RHBG CCT6B SLC9A4 AIPL1 ACSL6 IAPP AARD AC008686.1 RP11-515E23.1 INSL6 EFCAB3 ZNF442 DUX4L19 SMIM31 CLDN4 FUT6 SPDYE9 RPL13AP23
NLRC3 PLXDC1 NUGGC RP11-401E5.2 CLDN16 ZNF835 CTC-539A10.7 MORN3 GHR OR51E2 TRPM6 TARS2 TSSC2 TAC4 PMP2 CCDC27 SIGLEC8 ZIK1P1 RP5-1000K24.2 TRAPPC3L TBC1D27P SPIRE2 SLCO1A2 MYO15A DNAJB7
CEACAM1 YWHAQP5 PKD1L2 CTD-2554C21.2 ZNF7 C6orf141 HNF1B CFAP221 RP3-472M2.2 ZNF426 CTC-281F24.3 EXD1 CABP5 GGT6 ZNF669 ZNF345 GADL1 ZNF280D DHODH TPRXL SULT1C5P RP1-34L19.1 ZNF549 ANKUB1 MANSC1
CORIN CTC-543D15.1 MAST3 PPP5D1P RP11-307A17.2 MPIG6B DMRTC2 ZBTB8B SPDYE21 RP11-38C17.1 ZNF490 CATSPERG RP11-175P13.3 RAD52 PCDHB9 MCF2L2 AL023875.1 BMS1P2 TYRO3 MEIOC CCDC28A-AS1 UBE2D3P2 CFAP107 ZNF568 MTND4P30
